# GALLAMINE

Organism: Homo sapiens
Source: Probes & Drugs

Targets (15):
- TSHR (thyroid stimulating hormone receptor): biochemical pActivity 5.2
- CHRNA1 (cholinergic receptor nicotinic alpha 1 subunit): blocker
- CHRNA2 (cholinergic receptor nicotinic alpha 2 subunit): antagonist
- CHRND (cholinergic receptor nicotinic delta subunit): antagonist; drug target
- FFP: biochemical pActivity 4.85
- CHRM1 (cholinergic receptor muscarinic 1): biochemical pActivity 4.68; cellular pActivity 5.07
- CHRNE (cholinergic receptor nicotinic epsilon subunit): antagonist; drug target
- ALOX15 (arachidonate 15-lipoxygenase): biochemical pActivity 5.0
- CHRNB1 (cholinergic receptor nicotinic beta 1 subunit): antagonist; drug target
- KCNH2 (potassium voltage-gated channel subfamily H member 2): biochemical pActivity 5.05
- HIF1A (hypoxia inducible factor 1 subunit alpha): biochemical pActivity 4.9
- CHRM2 (cholinergic receptor muscarinic 2): allosteric modulator, antagonist; biochemical pActivity 6.1; cellular pActivity 6.13
- CHRNG (cholinergic receptor nicotinic gamma subunit): antagonist; drug target
- ACHE (acetylcholinesterase (Yt blood group)): inhibitor; biochemical pActivity 4.43
- LMNA (lamin A/C): biochemical pActivity 4.45
